# RNA polymerase III assembly

Organism: Gallus gallus
Source: Gene Ontology annotations
Aspect: biological process
Evidence codes: IBA biological aspect of ancestor

The aggregation, arrangement and bonding together of a set of components to form the eukaryotic RNA polymerase III complex.

Genes annotated directly (1):
- PFDN5 (prefoldin subunit 5): involved in, IBA

Identifier: GO:1990115
Synonyms: DNA-directed RNA polymerase III complex assembly; RNA Polymerase III complex assembly
Parent terms: is a protein-containing complex assembly
